# developmental and epileptic encephalopathy 109

Organism: Saccharomyces cerevisiae S288C
Source: Alliance of Genome Resources disease annotations
Evidence codes: IEA electronic annotation

A developmental and epileptic encephalopathy characterized by onset of various types of seizures in the first months or years of life that has material basis in heterozygous mutation in the FZR1 gene on chromosome 19p13.

Associated genes (1):
- CDH1 (Cdh1p): implicated via orthology, IEA based on FZR1 (Hsa), fzr (Dme)

Identifier: DOID:0070378
Synonyms: DEE109; FZR1-RELATED CONDITION
Parent terms: is a autosomal dominant disease; is a developmental and epileptic encephalopathy
